# ABC-type sterol transporter activity (GO:0034041)

Organism: Homo sapiens
Source: miEAA, GO Annotations indirect mature

microRNAs (17):
hsa-miR-128-3p hsa-miR-129-5p hsa-miR-185-5p hsa-miR-1915-3p hsa-miR-26b-5p hsa-miR-4436b-3p hsa-miR-4632-5p hsa-miR-4685-5p hsa-miR-4687-3p hsa-miR-548q hsa-miR-6721-5p hsa-miR-6735-5p hsa-miR-6764-5p hsa-miR-6765-3p hsa-miR-6837-5p hsa-miR-6879-5p hsa-miR-7843-5p
